LUC7L
Homo sapiens, miEAA, miRTarBase mature

microRNAs (28):
hsa-miR-103a-3p, hsa-miR-3160-5p, hsa-miR-4695-5p, hsa-miR-8055, hsa-miR-6879-3p, hsa-miR-3135b, hsa-miR-4711-5p, hsa-miR-16-5p, hsa-miR-129-5p, hsa-miR-3612, hsa-miR-3655, hsa-miR-3664-3p, hsa-miR-4433a-3p, hsa-miR-107, hsa-miR-3652, hsa-miR-155-3p, hsa-miR-500b-3p, hsa-miR-578, hsa-miR-10b-3p, hsa-miR-3685, hsa-miR-4768-3p, hsa-miR-4430, hsa-miR-650, hsa-miR-5698, hsa-miR-122-5p,
hsa-miR-1827, hsa-miR-26b-5p, hsa-miR-504-3p
